# AUCCAGC

Organism: Homo sapiens
Source: miEAA, miRBase Seed family mature

microRNAs (1):
- hsa-miR-5586-5p
